Organism: Sus scrofa
Source: Gene Ontology annotations
Aspect: biological process
Evidence codes: IEA electronic annotation

Genes annotated directly (1):
- PAFAH1B1 (platelet activating factor acetylhydrolase 1b regulatory subunit 1): involved in, IEA

GO term: establishment of planar polarity of embryonic epithelium
Coordinated organization of groups of cells in the plane of an embryonic epithelium, such that they all orient to similar coordinates.
Identifier: GO:0042249
Parent terms: is a establishment of planar polarity
